Hepatitis E virus human/g1/India/Hyderabad: curated Gene Ontology annotations
Source: UniProt-GOA
Evidence codes: EXP inferred from experiment; IPI physical interaction; ISS sequence or structural similarity

identical protein binding (molecular function, GO:0042802)
- ORF1 (Non-structural polyprotein pORF1): enables, IPI with UniProtKB:Q9WC28 PMID:26463011
- ORF2 (Pro-secreted protein ORF2): enables, IPI with UniProtKB:Q68985 PMID:26463011
- ORF3 (Protein ORF3): enables, IPI with UniProtKB:O90299 PMID:26463011

protein binding (molecular function, GO:0005515)
- ORF1: enables, IPI with UniProtKB:O90299 PMID:26463011; enables, IPI with UniProtKB:Q68985 PMID:26463011
- ORF2: enables, IPI with UniProtKB:Q9WC28 PMID:26463011
- ORF3: enables, IPI with UniProtKB:Q9WC28 PMID:26463011

extracellular region (cellular component, GO:0005576)
- ORF2: located in, ISS

host cell Golgi apparatus (cellular component, GO:0044177)
- ORF2: located in, ISS

host cell cytoplasm (cellular component, GO:0030430)
- ORF1: located in, ISS
- ORF2: located in, EXP PMID:17229684; located in, EXP PMID:11934888; located in, EXP PMID:8523527

host cell endoplasmic reticulum (cellular component, GO:0044165)
- ORF2: located in, ISS

host cell endoplasmic reticulum membrane (cellular component, GO:0044167)
- ORF3: located in, ISS

host cell plasma membrane (cellular component, GO:0020002)
- ORF3: located in, ISS

host cell surface (cellular component, GO:0044228)
- ORF2: located in, EXP PMID:10196303; located in, EXP PMID:17229684; located in, EXP PMID:8523527
